SFMBT1 (Homo sapiens): relations recorded in curated interaction databases

SFMBT1 interacts with ACP1 (IntAct/BioGRID/HPRD) [PMID 16189514]; ANXA1 (IntAct/BioGRID) [PMID 24981860]; ATOSB (IntAct/BioGRID) [PMID 32296183]; CALML3 (IntAct/BioGRID) [PMID 24981860]; CALML5 (IntAct/BioGRID) [PMID 24981860]; CLNK (IntAct/BioGRID) [PMID 25814554]; CSNK2A1 (IntAct/BioGRID) [PMID 32707033]; CSNK2A2 (IntAct/BioGRID) [PMID 32707033]; DYNLL1 (IntAct/BioGRID) [PMID 27705803]; DYNLL2 (IntAct/BioGRID) [PMID 27705803]; E2F3 (IntAct) [PMID 22157815]; GSE1 (IntAct/BioGRID) [PMID 27705803]; H2AC1 (IntAct) [PMID 17599839]; H2BC1 (IntAct) [PMID 17599839]; H3-4 (IntAct) [PMID 17599839]; H3C1 (BioGRID) [PMID 17599839]; H3C10 (BioGRID) [PMID 17599839]; H3C11 (BioGRID) [PMID 17599839]; H3C12 (BioGRID) [PMID 17599839]; H3C2 (BioGRID) [PMID 17599839]; H3C3 (BioGRID) [PMID 17599839]; H3C4 (BioGRID) [PMID 17599839]; H3C6 (BioGRID) [PMID 17599839]; H3C7 (BioGRID) [PMID 17599839]; H3C8 (BioGRID) [PMID 17599839].
SFMBT1 interacts with H4C1 (IntAct/BioGRID) [PMID 17599839, 30804502]; H4C11 (IntAct/BioGRID) [PMID 17599839, 30804502]; H4C12 (IntAct/BioGRID) [PMID 17599839, 30804502]; H4C13 (IntAct/BioGRID) [PMID 17599839, 30804502]; H4C14 (IntAct/BioGRID) [PMID 17599839, 30804502]; H4C15 (IntAct/BioGRID) [PMID 17599839, 30804502]; H4C16 (IntAct/BioGRID) [PMID 17599839, 30804502]; H4C2 (IntAct/BioGRID) [PMID 17599839, 30804502]; H4C3 (IntAct/BioGRID) [PMID 17599839, 30804502]; H4C4 (IntAct/BioGRID) [PMID 17599839, 30804502]; H4C5 (IntAct/BioGRID) [PMID 17599839, 30804502]; H4C6 (IntAct/BioGRID) [PMID 17599839, 30804502]; H4C8 (IntAct/BioGRID) [PMID 17599839, 30804502]; H4C9 (IntAct/BioGRID) [PMID 17599839, 30804502]; HDAC1 (IntAct/BioGRID) [PMID 27705803, 28514442, 33961781, 34709266]; HDAC2 (IntAct/BioGRID) [PMID 27705803]; HMG20A (IntAct/BioGRID) [PMID 28514442, 33961781]; HOXB9 (IntAct/BioGRID) [PMID 32296183]; KDM1A (IntAct/BioGRID) [PMID 24981860, 27705803, 34079125, 34709266]; KIF22 (IntAct/BioGRID) [PMID 26496610]; L3MBTL3 (IntAct/BioGRID) [PMID 24981860, 27705803]; LCN2 (IntAct/BioGRID) [PMID 24981860]; LGALS7 (IntAct/BioGRID) [PMID 24981860]; LGALS7B (IntAct/BioGRID) [PMID 24981860]; PHC1 (IntAct/BioGRID/HPRD) [PMID 16189514].
SFMBT1 interacts with PHC2 (IntAct/BioGRID/HPRD) [PMID 16189514, 25416956]; PHF21A (BioGRID) [PMID 34709266]; PSMA1 (BioGRID) [PMID 21988832]; PTEN (BioGRID) [PMID 30631154]; RBPJ (IntAct/BioGRID) [PMID 25609649, 36129980]; RCOR1 (IntAct/BioGRID) [PMID 24981860, 27705803, 33961781, 34709266]; RCOR3 (IntAct/BioGRID) [PMID 24981860, 27705803]; RPS27A (IntAct/BioGRID) [PMID 24981860]; RREB1 (IntAct/BioGRID) [PMID 27705803]; S100A7 (IntAct/BioGRID) [PMID 24981860]; S100A9 (IntAct/BioGRID) [PMID 24981860]; SAMD1 (IntAct/BioGRID) [PMID 24981860]; SAMD13 (BioGRID) [PMID 24981860]; SAR1A (BioGRID) [PMID 35844135]; SCMH1 (IntAct/BioGRID) [PMID 32296183]; SERPINB3 (IntAct/BioGRID) [PMID 24981860]; SERPINB4 (IntAct/BioGRID) [PMID 24981860]; SOX1 (IntAct/BioGRID) [PMID 24981860]; SPANXN2 (IntAct/BioGRID) [PMID 32296183]; SPRR2D (IntAct/BioGRID) [PMID 24981860]; SRPK1 (IntAct/BioGRID) [PMID 23602568]; TUBA1B (IntAct/BioGRID) [PMID 24981860]; WWP2 (BioGRID) [PMID 35331737]; ZCCHC10 (IntAct/BioGRID) [PMID 25416956, 32296183]; ZMYM2 (BioGRID) [PMID 32891193, 33961781].
SFMBT1 interacts with ZMYND8 (BioGRID) [PMID 25593309]; ZNF217 (IntAct/BioGRID) [PMID 27705803]; ZNF516 (IntAct/BioGRID) [PMID 24981860].